Compound: oxytetracycline
Species: Homo sapiens
Database: DSigDB
Evidence: ChEMBL activity

Targets (10):
- BAZ2B (bromodomain adjacent to zinc finger domain 2B): Potency 2818.4 nM
- EHMT2 (euchromatic histone lysine methyltransferase 2): Potency 11220.2 nM
- HIF1A (hypoxia inducible factor 1 subunit alpha): Potency 7943.3 nM
- KAT2A (lysine acetyltransferase 2A): Potency 28183.8 nM
- KDM4A (lysine demethylase 4A): Potency 1412.5 nM
- MAPT (microtubule associated protein tau): Potency 11220.2 nM; Potency 6309.6 nM
- POLB (DNA polymerase beta): Potency 2818.4 nM
- RECQL (RecQ like helicase): Potency 11220.2 nM
- SOD1 (superoxide dismutase 1)
- THRB (thyroid hormone receptor beta): Potency 15848.9 nM
